Organism: Homo sapiens
Source: Harmonizome dataset DISEASES Curated Gene-Disease Association Evidence Scores
Set type: disease
Association: gene-disease associations by integrating evidence from manual literature curation
Measurement: association by literature curation

Genes (103):
DPM1 SGCB LARGE1 B3GNT1 CHAT ANO5 SGCA DYNC1H1 RAB7A GNB4 DPM3 MFN2 LAMA2 COLQ KCNA1 SCN4A LRSAM1 GARS1 TRPV4 DNM2 BSCL2 DPM2 SGCD MTMR2 TMEM43
PRX PDK3 DYSF PLEKHG5 GMPPB GDAP1 AGRN PABPN1 AIFM1 TCAP AARS1 KIF1B PRPS1 CACNA1A FIG4 SBF2 SYNE2 FKRP CHRND RXYLT1 DOK7 COL6A1 CACNB4 ATP2A1 SLC1A3
NDRG1 FGD4 DHTKD1 SGCG YARS1 MYOT TRIM32 HSPB8 NEFL B3GALNT2 TXNDC12 GJB1 CRPPA HK1 INF2 EMD COL6A2 GFPT1 TRAPPC11 POMK SH3TC2 LITAF H2AC11 LMNA DPAGT1
CHRNE EGR2 TRIM2 MUSK KARS1 MPZ SYNE1 CHRNB1 PMP22 TTN CAV3 POMT1 CAPN3 FKTN COL6A3 RAPSN POMT2 ITGA7 DNAJB6 HSPB1 PLEC DAG1 MED25 POMGNT2 CHRNA1
SBF1 DES POMGNT1

Gene list: neuromuscular disease
A neuropathy that affect the nerves that control the voluntary muscles. (Human Disease Ontology, DOID_440)
